Gene list: GPVI-mediated activation cascade
Species: Homo sapiens
Database: Harmonizome dataset Reactome Pathways 2024
Link: https://reactome.org/PathwayBrowser/#/R-HSA-114604
Set type: pathway
Association: protein-pathway associations from curated pathways
Measurement: association by literature curation

Genes (34):
- CDC42 (cell division cycle 42)
- CLEC1B (C-type lectin domain family 1 member B)
- COL1A1 (collagen type I alpha 1 chain)
- COL1A2 (collagen type I alpha 2 chain)
- FCER1G (Fc epsilon receptor Ig)
- FYN (FYN proto-oncogene, Src family tyrosine kinase)
- GP6 (glycoprotein VI platelet)
- LAT (linker for activation of T cells)
- LCK (LCK proto-oncogene, Src family tyrosine kinase)
- LCP2 (lymphocyte cytosolic protein 2)
- LYN (LYN proto-oncogene, Src family tyrosine kinase)
- PDPK1 (3-phosphoinositide dependent protein kinase 1)
- PDPN (podoplanin)
- PIK3CA (phosphatidylinositol-4,5-bisphosphate 3-kinase catalytic subunit alpha)
- PIK3CB (phosphatidylinositol-4,5-bisphosphate 3-kinase catalytic subunit beta)
- PIK3CG (phosphatidylinositol-4,5-bisphosphate 3-kinase catalytic subunit gamma)
- PIK3R1 (phosphoinositide-3-kinase regulatory subunit 1)
- PIK3R2 (phosphoinositide-3-kinase regulatory subunit 2)
- PIK3R3 (phosphoinositide-3-kinase regulatory subunit 3)
- PIK3R5 (phosphoinositide-3-kinase regulatory subunit 5)
- PIK3R6 (phosphoinositide-3-kinase regulatory subunit 6)
- PLCG2 (phospholipase C gamma 2)
- PRKCZ (protein kinase C zeta)
- PTPN11 (protein tyrosine phosphatase non-receptor type 11)
- PTPN6 (protein tyrosine phosphatase non-receptor type 6)
- RAC1 (Rac family small GTPase 1)
- RAC2 (Rac family small GTPase 2)
- RHOA (ras homolog family member A)
- RHOB (ras homolog family member B)
- RHOG (ras homolog family member G)
- SYK (spleen associated tyrosine kinase)
- VAV1 (vav guanine nucleotide exchange factor 1)
- VAV2 (vav guanine nucleotide exchange factor 2)
- VAV3 (vav guanine nucleotide exchange factor 3)
